GOBP_RELAXATION_OF_MUSCLE
Mus musculus, MSigDB 2026.2.Mm, GO biological process

relaxation of muscle

Exact source: GO:0090075

Members (39):
- Atp2a1 (ATPase, Ca++ transporting, cardiac muscle, fast twitch 1)
- Tifab (TRAF-interacting protein with forkhead-associated domain, family member B)
- Ins2 (insulin II)
- Ttn (titin)
- Pde4d (phosphodiesterase 4D, cAMP specific)
- Rgs2 (regulator of G-protein signaling 2)
- Neurog1 (neurogenin 1)
- Gucy1a1 (guanylate cyclase 1, soluble, alpha 1)
- Sln (sarcolipin)
- Ins1 (insulin I)
- Actn3 (actinin alpha 3)
- Adora2b (adenosine A2b receptor)
- Pln (phospholamban)
- Camk2g (calcium/calmodulin-dependent protein kinase II gamma)
- P2ry1 (purinergic receptor P2Y, G-protein coupled 1)
- Sri (sorcin)
- Prkg1 (protein kinase, cGMP-dependent, type I)
- Cartpt (CART prepropeptide)
- Hrc (histidine rich calcium binding protein)
- Atp1b1 (ATPase, Na+/K+ transporting, beta 1 polypeptide)
- Irag1 (inositol 1,4,5-triphosphate receptor associated 1)
- Slc8a1 (solute carrier family 8 (sodium/calcium exchanger), member 1)
- P2rx4 (purinergic receptor P2X, ligand-gated ion channel 4)
- Atp2a2 (ATPase, Ca++ transporting, cardiac muscle, slow twitch 2)
- Kbtbd13 (kelch repeat and BTB (POZ) domain containing 13)
- Pde5a (phosphodiesterase 5A, cGMP-specific)
- Grk2 (G protein-coupled receptor kinase 2)
- Abcc8 (ATP-binding cassette, sub-family C member 8)
- Kcnma1 (potassium large conductance calcium-activated channel, subfamily M, alpha member 1)
- Sod1 (superoxide dismutase 1, soluble)
- Kcnj2 (potassium inwardly-rectifying channel, subfamily J, member 2)
- Gsn (gelsolin)
- Camk2d (calcium/calmodulin-dependent protein kinase II, delta)
- Akap6 (A kinase anchor protein 6)
- Pik3ca (phosphatidylinositol-4,5-bisphosphate 3-kinase catalytic subunit alpha)
- Chga (chromogranin A)
- Pawr (pro-apoptotic WT1 regulator)
- Npr3 (natriuretic peptide receptor 3)
- Pde4b (phosphodiesterase 4B, cAMP specific)
